Organism: Homo sapiens
Source: KEA3, The Kinase Library library
Content: substrates predicted from peptide-array kinase motifs

Predicted substrates (659):
AAK1, ABCC4, ABI1, ABI2, ABL1, ACD, ACVR2A, ADCY6, ADRB1, AEBP2, AFAP1, AFAP1L1, AFDN, AFF4, AGAP1, AGAP2, AGAP3, AGGF1, AHDC1, AHNAK, AKIRIN1, AKT1S1, ANK2, ANKRD11, ANKRD34A,
ARHGAP11A, ARHGAP17, ARHGAP22, ARHGAP30, ARHGAP39, ARHGAP4, ARHGAP45, ARHGAP8, ARHGAP9, ARHGEF11, ARHGEF17, ARHGEF18, ARHGEF40, ARHGEF5, ARID3A, ARID5A, ARRDC1, ASAP1, ATAD2, ATF2, ATG2A, ATP2B1, ATXN2, ATXN2L, AXIN1,
AXIN2, BAG3, BAHCC1, BAHD1, BBC3, BCAR3, BCL11B, BCL2L11, BCL2L12, BCL9, BCL9L, BCOR, BEST3, BICD1, BLNK, BRSK1, BRSK2, BTBD1, BTBD10, C2CD2L, C2CD3, CABYR, CACNA1H, CADPS, CAMK2B,
CAMSAP3, CAP2, CARD10, CARMIL1, CARMIL2, CASKIN1, CASZ1, CBARP, CBLB, CBS, CBX6, CC2D1A, CCDC137, CCDC61, CCDC74A, CCDC74B, CCDC86, CCDC88A, CCDC9, CCDC92, CCNK, CCNL1, CCNO, CCNYL1, CCP110,
CCSAP, CD2AP, CDC42BPB, CDC42EP1, CDCA3, CDK13, CDT1, CEBPB, CEBPE, CENPE, CEP120, CEP131, CEP170B, CEP192, CEP89, CHAMP1, CHD4, CHD7, CIC, CLIP3, CLSPN, CNOT10, CNOT12, CNTLN, COBL,
COIL, COL12A1, COL14A1, COL4A2, CORO2A, CRAMP1, CREBBP, CRKL, CROCC, CRY2, CTDP1, CTU2, CUL9, DAGLA, DCLRE1C, DDHD1, DENND2B, DENND4A, DGKQ, DGKZ, DIDO1, DLC1, DNAAF2, DNAJC30, DNLZ,
DNM3, DNMT1, DOCK4, DPH1, DRD4, DTX3L, DUSP8, DYNC1LI2, E2F4, EFHC2, EFS, EHBP1, EMILIN1, ENDOV, EP300, EP400, EPOP, EPS8, EPS8L3, ERC1, ERC2, ERCC6L, EXPH5, FAM110A, FAM110D,
FAM117A, FAM178B, FARP1, FBF1, FBXO46, FCHSD2, FGD2, FGFR3, FHIP1B, FLYWCH1, FLYWCH2, FMN1, FNBP1, FOSL2, FOXD2, FOXK1, FOXK2, FOXL2, FOXM1, FOXO3, FOXQ1, GAREM1, GAREM2, GAS2L1, GATA4,
GATAD2A, GGA3, GIGYF1, GLIS2, GOLM2, GORASP1, GPHN, GRB10, GRB7, GSE1, GSTA1, GSTA2, GSTA3, GYS1, H1-4, HASPIN, HCN2, HDAC6, HDLBP, HELZ2, HIVEP2, HMG20A, HMX2, HP1BP3, HSF1,
HSPA12B, HTRA2, HTT, HVCN1, IL17RC, IL4R, ILKAP, INCENP, INO80B, INPP5J, INPPL1, INSIG1, IQCE, IRAK1, IRS2, ISL2, ITCH, ITPKB, JPH1, KALRN, KANK1, KANK2, KANSL1, KANSL3, KAT2B,
KCNQ3, KCTD14, KCTD2, KDM6B, KIAA0753, KIAA1217, KIAA1671, KIF19, KIF1C, KIF26A, KIF26B, KIFC3, KLF11, KLHDC4, KLRG2, KMT2B, KMT2C, KMT2D, KMT2E, KNL1, KSR1, KSR2, LARP1B, LARP4, LARP4B,
LILRB1, LIMD1, LIN28B, LMOD1, LMOD2, LNPK, LRCH4, LRFN4, LRP2, LRP5, LRP6, LSM11, LSR, MACF1, MADD, MAGI3, MAP1A, MAP2, MAP2K4, MAP3K1, MAP3K11, MAP3K12, MAP3K13, MAP3K21, MAP3K9,
MAP7, MAP7D1, MAP7D2, MAP7D3, MAPT, MARK2, MARK3, MARK4, MAST1, MAST2, MAST3, MAST4, MCF2L, MCM9, MCRS1, MED13, MED14, METTL14, MICAL3, MICALL1, MICALL2, MIEF1, MKI67, MLANA, MMACHC,
MNT, MON1B, MORC2, MPLKIP, MPP2, MRTFA, MSL1, MT-ATP8, MTCL1, MTSS2, MTX1, MUC16, MYBBP1A, MYC, MYCL, MYO18B, MYO9B, MYRF, N4BP3, NAA80, NACA, NAV1, NAV2, NAV3, NCF1,
NCKAP5L, NCOR1, NDC1, NECAB2, NEDD4L, NEK1, NFATC1, NFATC2IP, NFATC4, NHSL3, NIBAN2, NIPBL, NKD1, NKD2, NKX2-4, NOLC1, NR4A1, NR4A3, NUP107, NUP35, OBSCN, OTUD1, PACSIN3, PAGR1, PAK6,
PALLD, PALM3, PALMD, PARVA, PARVB, PAXX, PCDH1, PCDH7, PCIF1, PCLO, PCNX3, PDCD6IP, PDE3B, PDXDC1, PDZD2, PEAR1, PERM1, PGR, PHF1, PHF20, PHF20L1, PHF3, PHF8, PHIP, PHLDB1,
PHOX2A, PIK3R2, PIM2, PKD2, PKMYT1, PLAGL2, PLEKHA4, PLEKHA6, PLEKHG2, PLEKHG3, PLEKHG5, PLEKHM2, PLEKHN1, PML, PNKP, POLH, POM121, PPARGC1B, PPFIA1, PPFIA3, PPFIA4, PPFIBP1, PPIL6, PPM1J, PPP1R12C,
PPP1R13L, PPP1R26, PPP1R35, PPP1R37, PPP1R3D, PPP2R3A, PPP4R2, PPRC1, PRAG1, PRKAG2, PRKD3, PRKDC, PRKN, PROB1, PROSER3, PRR12, PRR14, PRR14L, PRR36, PRR5-ARHGAP8, PRRC2A, PSD4, PTOV1, PTPN23, PTPN3,
PTPN7, PTPRC, PWWP3A, RABEPK, RABGAP1, RAD9A, RALGPS2, RANBP10, RAPGEF6, RAPH1, RASGRP1, RASL11A, RAVER1, RB1, RBBP8NL, RBL1, RBL2, RBM20, RC3H2, RCAN1, RCAN3, RCSD1, REPIN1, REPS1, RERE,
REV3L, RFLNA, RFLNB, RFX5, RGL2, RGL3, RGS14, RIF1, RIN1, RIOK3, RITA1, RNF214, RNPS1, RPS6KA4, RPTOR, RREB1, RSL1D1, RTKN, RUFY2, RUSC2, SAC3D1, SACK1G, SAMD1, SAMD14, SART1,
SASH1, SBF1, SCAF11, SEC62, SELENON, SEMA4C, SETD1B, SGK1, SGPL1, SH3BP1, SH3PXD2B, SHANK2, SHROOM2, SIK1, SIK2, SIPA1, SIRT6, SKA3, SLC12A9, SLC35E1, SLC7A10, SLX4, SMARCC2, SMC4, SNAI1,
SNAPIN, SNCAIP, SNTA1, SNTB1, SNTB2, SORBS3, SOS1, SOX15, SOX18, SPDL1, SPECC1, SPEG, SPEN, SPRR2D, SPTBN1, SQSTM1, SRA1, SRCAP, SRCIN1, SRP72, SRRM1, SRRM2, SRRM3, STAC2, STIM1,
STK32C, STRN4, SUPT5H, SUPT7L, SUV39H1, SVIL, SYDE1, SYN1, SYN3, SYNPO2L, SYTL5, TADA2B, TAF4, TAF6, TANC1, TANC2, TBC1D14, TBC1D4, TBKBP1, TBX18, TC2N, TEAD3, TEP1, TET3, TFEB,
TFPT, TGFB1I1, TGIF1, TH, TIGD5, TMC8, TMEM131, TMEM209, TMEM259, TMEM40, TMEM94, TMIGD2, TNIP1, TNK2, TNRC18, TNS1, TNS3, TONSL, TOP3B, TPRN, TRIM13, TRIM24, TRIM46, TRIO, TRIOBP,
TRIP10, TRIP6, TSC22D4, TTC7B, TTF2, TTN, TUFT1, TWIST1, TXNRD3, UBAC1, UBAP2L, UBN2, UBR5, ULK1, USP20, USP24, USP36, USP43, USP6NL, WASF2, WDFY4, WIPF2, WIPF3, WIZ, WNK3,
WTIP, WWC1, XPO6, YEATS2, YIPF1, YTHDC2, ZC3H12A, ZC3H13, ZC3H18, ZC3H3, ZCCHC8, ZDHHC18, ZDHHC5, ZFPM1, ZMYM2, ZMYM3, ZNF268, ZNF276, ZNF318, ZNF385A, ZNF444, ZNF446, ZNF462, ZNF524, ZNF592,
ZNF598, ZNF608, ZNF618, ZNF628, ZNF629, ZNF687, ZNF777, ZSCAN29, ZSWIM8

Kinase: CDK17 (cyclin dependent kinase 17)
